nuclear microtubule
Macaca mulatta, Gene Ontology annotations

Any microtubule in the nucleus of a cell.

Identifier: GO:0005880
Parent terms: is a microtubule; part of nucleus
Aspect: cellular component
Evidence codes: IBA biological aspect of ancestor

Genes annotated directly (1):
- HAUS8 (HAUS augmin like complex subunit 8): is active in, IBA
